PMC4149353-pone.0102909.s002.xlsx-Cortex PD DOWN-Symbol
Homo sapiens, Enrichr library Rummagene signatures

Study: PMC4149353
Set type: gene sets mined from supplementary tables of open-access papers
Resource: https://rummagene.com/

Labelled down (1673):
A2M, AASDH, AASS, ABCA1, ABCA2, ABCA6, ABCA8, ABCA9, ABCG1, ABCG2, ABHD12, ABHD17B, ABI3BP, ABRAXAS1, ACAA2, ACAD11, ACAD8, ACCS, ACKR3, ACOXL, ACP5, ACP6, ACSBG1, ACSL1, ACTA2,
ACTC1, ACTG1, ACTG2, ACY1, ADA, ADAD2, ADAMTS1, ADAMTS18, ADAMTS4, ADAMTSL3, ADARB2, ADGRG5, ADGRG7, ADGRL4, ADHFE1, ADM, ADPGK, ADSS2, AFF4, AGA, AGT, AHR, AHSP, AIF1L, AK1,
AKR1C1, AKR1C2, AKR1C3, AKR1C4, AKR1E2, ALCAM, ALDH1A1, ALDH1A3, ALDH1B1, ALDH3A1, ALKBH7, ALYREF, AMBP, AMER2, AMFR, AMY1A, AMY1B, AMY1C, AMY2A, AMY2B, ANG, ANGPT1, ANGPT2, ANGPTL2, ANGPTL4,
ANK3, ANKMY1, ANKRD28, ANKRD37, ANLN, ANO4, ANTXR1, ANXA1, ANXA2, ANXA2P2, ANXA4, ANXA5, APLNR, APLP1, APOLD1, AQP1, ARFGEF3, ARHGAP1, ARHGAP11A, ARHGAP18, ARHGAP42, ARHGEF16, ARHGEF26, ARMC10, ARPC3,
ARRDC3, ARRDC4, ARSI, ASAH2, ASCL1, ASPA, ATF3, ATG14, ATG2B, ATG4C, ATM, ATP2A3, ATP4B, ATP5MK, ATP6V1B1, ATP8B1, B3GNT5, B4GALT1, B4GALT4, BACE1, BAMBI, BBOF1, BCAS1, BCHE, BCKDHA,
BEST1, BGN, BHMT2, BMP5, BNC2, BOK, BORCS8, BST2, BTAF1, BTBD16, BTF3, BTG2, BTK, C1D, C1QA, C7, C8A, C8orf44-SGK3, CA1, CA14, CA5B, CABCOCO1, CALCA, CAMK1G, CAPN1,
CAPN13, CAPN3, CAPN9, CAPS2, CAPSL, CAPZA1, CARNS1, CASK, CAST, CAT, CATIP, CATSPERD, CATSPERT, CAV1, CAV2, CAVIN1, CBR1, CCDC146, CCDC148, CCDC170, CCDC190, CCDC33, CCDC60, CCDC71, CCDC8,
CCDC80, CCDC81, CCDC89, CCL17, CCL18, CCL3, CCL3L1, CCL3L3, CCL4, CCL4L1, CCL4L2, CCL8, CCN1, CCN2, CCND1, CCNE2, CCNJ, CCR2, CCT6B, CD163, CD164, CD177, CD22, CD24, CD248,
CD36, CD37, CD38, CD44, CD55, CD9, CD93, CD99, CDC14B, CDC14C, CDC42, CDC42EP1, CDCA7, CDCA7L, CDH1, CDH19, CDH5, CDK18, CDK19, CDK5RAP2, CDKN1A, CDKN1C, CDV3, CEACAM21, CEBPD,
CENPN, CENPQ, CEP126, CEP192, CEP290, CEP41, CEP57L1, CEP85, CERCAM, CERS2, CFAP100, CFAP107, CFAP126, CFAP157, CFAP161, CFAP184, CFAP299, CFAP300, CFAP418, CFAP43, CFAP45, CFAP46, CFAP52, CFAP53, CFAP69,
CFAP70, CFAP77, CFAP91, CFAP95, CFB, CH25H, CHD1, CHD1L, CHMP2B, CHORDC1, CHRNB3, CHST9, CIBAR2, CIRBP, CLASP2, CLCA4, CLCC1, CLDN11, CLDN15, CLDND1, CLDND2, CLEC2D, CLEC3B, CLIC1, CLIC3,
CLIC4, CLIC6, CLK1, CLMN, CLN5, CLOCK, CLTC, CLXN, CMPK1, CMTM5, CNDP1, CNGA1, CNKSR3, CNN1, CNN2, CNNM4, CNOT8, CNP, CNTN2, CNTNAP4, COL14A1, COL16A1, COL1A2, COL4A5, COL6A5,
COL9A1, COL9A2, COL9A3, COLEC11, COMMD2, COMMD6, COPG1, COPS2, COPZ2, CORT, COXFA4L2, CP, CPB1, CPS1, CPSF2, CPT2, CPVL, CPXM2, CRABP1, CREB3L2, CREB5, CRIP1, CRISPLD2, CRTAC1, CRTC3,
CRYBA4, CRYBB2, CRYBG3, CRYM, CSF1R, CSF2RA, CSN1S1, CSPG4, CSRP2, CT45A1, CT45A10, CT45A2, CT45A3, CT45A5, CT45A6, CT45A7, CT45A8, CT45A9, CTCFL, CTH, CTNNA3, CTPS2, CTSH, CTSL, CTSO,
CTSV, CXCL1, CXCL12, CXCL2, CXCL3, CYB5R2, CYBRD1, CYP1B1, CYP20A1, CYP27A1, CYP2C18, CYP2C19, CYP2C9, CYP4F11, CYP4F12, CYP4F2, CYP4F3, CYP4X1, CYP51A1, CYRIB, CYSLTR1, CYTH1, DAAM2, DAB2, DACT2,
DAPK2, DAW1, DAZAP2, DCAF13, DCLK1, DCUN1D4, DDAH2, DDIT3, DDIT4, DDOST, DDR1, DDX60, DEFA5, DEFB4A, DEFB4B, DEK, DEPP1, DHRS4, DHRS4L1, DHRS4L2, DICER1, DIP2B, DIPK1C, DKK2, DLD,
DLG1, DMAC2L, DMRT2, DMXL1, DNAAF1, DNAAF6, DNAH12, DNAH17, DNAH2, DNAH9, DNAI1, DNAI3, DNAJA4, DNAJB1, DNAJB4, DNAJC10, DNAJC5G, DNASE1L3, DNER, DNMBP, DOCK10, DOCK2, DOCK5, DONSON, DPH6,
DRC1, DRC8, DRC9, DRD1, DRD4, DSC3, DSP, DTD1, DTD2, DUOX1, DUSP1, DUSP10, DUSP4, DYNLRB2, DYNLT5, DYSF, E2F7, EAF1, ECHDC2, ECI2, ECM2, ECRG4, EDIL3, EDN1, EDN3,
EEIG1, EFCAB12, EFCAB14, EFEMP1, EFEMP2, EFHB, EFHC1, EFHC2, EFHD1, EFNA1, EFS, EGFLAM, EGR1, EGR2, EIF1AX, EIF1AY, EIF2AK3, EIF2S3, EIF2S3B, EIF4EBP3, ELAPOR2, ELF1, ELOVL1, ELOVL5, ELOVL7,
EMC2, EMD, EMILIN3, EML1, EML2, EML3, EMP1, ENDOD1, ENKUR, ENPP2, ENPP6, ENSA, ENTPD5, EOGT, EPHX2, EPM2A, ERBB3, ERMN, ETFA, ETFB, EVA1A, EVI2A, EVI2B, F13A1, F2RL1,
FA2H, FADS1, FAIM, FAM107B, FAM114A1, FAM124A, FAM162A, FAM171B, FAM174A, FAM177A1, FAM20A, FAM216B, FAM234B, FAM50A, FAM81B, FANK1, FAT3, FAT4, FAXDC2, FBN1, FBXO15, FBXO32, FBXO7, FCGBP, FCGR2A,
FCGR2B, FCGR2C, FCGR3A, FCGR3B, FCGRT, FCRLA, FERMT1, FGB, FGF1, FGFR2, FGGY, FGL2, FHL5, FIS1, FKBP10, FKBP2, FKBP5, FLNA, FLNB, FLNC, FLVCR2, FMO4, FN1, FNBP1, FNDC1,
FOLH1, FOLH1B, FOLR2, FOLR3, FOS, FOSB, FOXG1, FOXJ1, FOXJ3, FOXN2, FPGT, FRK, FRMD4B, FRMD8, FRMD8P1, FRZB, FTH1, FUT8, FXYD4, FYB2, FYRD1, FZD10, FZD6, GAB1, GABRA3,
GABRG1, GADD45B, GADD45G, GAL3ST1, GALC, GALNT15, GAS1, GAS2, GASK1B, GATA3, GATM, GBP1, GBP2, GBP3, GCLC, GDF15, GDF6, GIMAP1, GIN1, GJB1, GJB2, GJB6, GJC2, GLCE, GLDN,
GLIPR2, GLP2R, GLTP, GM2A, GMNN, GNA13, GNAI1, GNAI2, GNAL, GNG8, GOLGA7, GPAA1, GPC2, GPC6, GPIHBP1, GPKOW, GPR15, GPR17, GPR183, GPR34, GPR37, GPR62, GPRC5A, GPRC5B, GPT,
GREM1, GRIN3B, GRM3, GSN, GSTP1, GSTT1, GTF2H1, GUCA1B, GYPC, H1-4, H2AC18, H2AC19, H2AC20, H2AC4, H2AC8, H2AJ, H2BC18, H3-3A, H3-5, H4C1, H4C11, H4C12, H4C13, H4C14, H4C15,
H4C16, H4C2, H4C3, H4C4, H4C5, H4C6, H4C8, H4C9, HACD1, HACD4, HACL1, HAPLN2, HAUS6, HBB, HBD, HBEGF, HDAC1, HDAC11, HEPACAM, HEPH, HERPUD1, HES6, HEXD, HEY1, HEY2,
HHATL, HHIP, HIKESHI, HIP1R, HIPK2, HIVEP2, HK2, HKDC1, HLA-DMA, HLA-DRB1, HLA-DRB3, HLA-DRB4, HLA-DRB5, HMGB2, HMGB3, HMGN2, HMGN5, HMOX1, HMX1, HNRNPH1, HNRNPH2, HNRNPL, HOATZ, HOGA1, HOXD1,
HPN, HPS3, HPS5, HPSE, HS3ST5, HS6ST2, HSD17B3, HSD17B8, HSDL2, HSPA1A, HSPA1B, HSPA2, HSPA5, HSPB8, HTATIP2, ICA1L, ICAM2, ID3, IER3, IFI27, IFI27L1, IFI27L2, IFI30, IFI44, IFI44L,
IFNB1, IGFBP2, IGFBP5, IGFBP7, IGFL2, IGFL3, IGFL4, IGSF10, IGSF11, IL13RA1, IL1A, IL1B, IL27, IL6, IMMP1L, INF2, INPP1, INPP5A, INSIG1, INSR, INTU, IP6K3, IPO13, IQGAP1, IQGAP2,
IRAK4, IRX4, ISLR, ITGA2, ITGA5, ITGB4, ITGB7, ITK, ITM2A, ITPRID2, ITPRIP, JAG1, JAM3, JKAMP, JUN, JUNB, KANK4, KATNA1, KATNBL1, KCNE4, KCNG2, KCNH8, KCNJ16, KCNJ2, KDM3A,
KDM6A, KEL, KHDRBS1, KIAA0040, KIAA0930, KIAA1755, KIF19, KIF6, KIZ, KLF6, KLHL24, KLHL32, KLHL4, KLHL41, KLK6, KMT5B, KMT5C, KRT13, KRT6A, KRT6B, KRT6C, KRTAP10-1, KRTAP10-10, KRTAP10-11, KRTAP10-12,
KRTAP10-2, KRTAP10-3, KRTAP10-4, KRTAP10-5, KRTAP10-6, KRTAP10-8, KRTAP10-9, KRTAP3-1, KY, LACC1, LACTB2, LAMP2, LAMP5, LANCL1, LAP3, LAPTM4B, LBR, LCE3A, LCE3B, LCE3C, LCE3D, LCE3E, LDB3, LDHB, LDLRAP1,
LEPR, LEPROT, LGALS3BP, LGR5, LHFPL6, LHPP, LIFR, LIG1, LIMA1, LIPA, LIPE, LIPT1, LITAF, LIX1, LLGL1, LLPH, LMCD1, LMO2, LOXL3, LPAR1, LPCAT3, LPGAT1, LPXN, LRCH4, LRIG3,
LRMDA, LRP11, LRP2, LRP2BP, LRP6, LRRC1, LRRC23, LRRC34, LRRC43, LRRC46, LRRC63, LRRC9, LRRFIP2, LRRN4CL, LRRTM1, LSM8, LSMEM2, LTC4S, LTF, LUC7L3, LUZP2, LY6G5B, LYPD1, LYPLAL1, LYRM7,
LYRM9, M6PR, MAFF, MAG, MAGEC2, MAGEH1, MAGI2, MAGOH, MAGT1, MAK, MAL, MAL2, MAN2A1, MANBA, MAOB, MAP3K19, MAP4K5, MARCKSL1, MAS1, MAT2A, MATN2, MATN3, MAU2, MBNL2, MBNL3,
MBOAT1, MBP, MBTD1, MCAM, MCEE, MCL1, MCM9, MCTS1, MDFIC, MDK, MED14, MEDAG, MEIS1, MET, METRN, MFAP4, MFSD6, MGMT, MGP, MGST1, MIGA1, MIS12, MKRN3, MLF1, MLPH,
MMP10, MMP14, MMRN1, MNS1, MOB1B, MOB3B, MOBP, MOG, MORC4, MORF4L1, MORN1, MORN2, MORN5, MOSPD2, MOXD1, MPC1, MPL, MPO, MPZL2, MR1, MRAP, MRO, MROH7, MRPL30, MRPS25,
MRPS28, MS4A7, MSANTD3-TMEFF1, MST1, MST1L, MSTO1, MTNR1B, MTRES1, MTUS1, MUC20, MUTYH, MYB, MYDGF, MYH11, MYH3, MYL12A, MYL12B, MYL3, MYLIP, MYLK, MYLK3, MYO1D, MYO1E, MYO6, MYO9B,
MYOM2, MYRF, NADK2, NASP, NCAM2, NCBP2, NCBP2L, NDE1, NDRG1, NDUFA5, NEFM, NEK3, NEK7, NET1, NEU3, NEUROG2, NEXN, NFKBIA, NFKBIZ, NIBAN1, NID2, NINJ2, NIPSNAP3A, NIPSNAP3B, NKAIN4,
NKAP, NKX2-2, NKX6-2, NMB, NMD3, NMRK1, NNAT, NNMT, NOL3, NOTCH1, NOVA1, NOX4, NPAS4, NPC1, NPEPL1, NPHP3, NPL, NPNT, NPTX2, NQO1, NR4A1, NR4A2, NR4A3, NRBP2, NSMCE4A,
NSUN7, NT5C, NT5DC1, NT5E, NTAQ1, NTN5, NTS, NTSR2, NUCB1, NUDCD2, NUDT1, NUDT7, NUP210L, NUP54, NUP62CL, NXT2, OAZ2, ODAD2, ODAD4, ODC1, OFD1, OGN, OLFML3, OLIG2, OMA1,
OMD, ONECUT2, OPALIN, OPLAH, OR10H1, OR10H2, OR10H5, OR10W1, OR13C3, OR3A1, OR3A3, OR4S2, OR52B4, OR52I1, OR52I2, OR5D14, ORM1, ORM2, OSBPL11, OSBPL9, OSGIN1, OSMR, OTUD1, P2RX6, P2RY12,
P2RY13, P4HA1, PABIR2, PACC1, PADI4, PAH, PAK2, PAMR1, PAPLN, PAPSS2, PAQR3, PAQR4, PARP4, PAWR, PCCB, PCDHA10, PCDHB15, PCDHB3, PCDHB4, PCK1, PCOLCE, PCSK1, PCSK6, PDCD4, PDE1A,
PDE1C, PDE6B, PDE6H, PDE8A, PDGFD, PDGFRA, PDK4, PDLIM1, PECAM1, PEG3, PELI1, PER2, PEX11G, PEX7, PFKFB2, PHACTR1, PHACTR4, PHC3, PHF3, PHLDB1, PHLDB2, PHYH, PI16, PI4K2B, PICALM,
PIDD1, PIERCE1, PIEZO2, PIGT, PIK3C2B, PIK3C3, PILRB, PIP4K2A, PIR, PKD1L2, PKP2, PLA1A, PLA2G4C, PLAAT3, PLAC9, PLAG1, PLAT, PLCL1, PLD1, PLEKHA7, PLEKHG3, PLEKHG4, PLEKHH1, PLIN1, PLIN2,
PLIN3, PLLP, PLN, PLP1, PLPP2, PLPPR4, PLS3, PLXNB3, PMP22, PMS1, PNISR, PNN, PNP, POC1B, POLI, POLR2G, POLR2J, POLR2J2, POLR2J3, POPDC1, POU3F2, PPFIBP2, PPIB, PPIE, PPP1R14A,
PPP1R15A, PPP2R3A, PPP2R3B, PPWD1, PRG4, PRKACB, PRKCQ, PRKCSH, PRKRA, PROM1, PROS1, PROX1, PRPH, PRR18, PRRG1, PRRX2, PRSS33, PRSS35, PRUNE2, PSD3, PSEN1, PSIP1, PSME4, PTGDS, PTGER4,
PTGES3, PTGS2, PTH2R, PTMA, PTP4A1, PTPN1, PTPN13, PTPRD, PTPRF, PTPRZ1, PVALB, PXK, PYCR2, PYROXD2, PZP, R3HCC1L, RAB13, RAB20, RAB33A, RADX, RAI14, RASGRP3, RASL12, RASSF1, RBBP9,
RBM24, RBM3, RBM5, RBM7, RBMS2, RBP7, RCAN2, RCBTB1, RDH10, RDH16, RDH5, RDX, REEP3, REEP4, RETREG3, RETSAT, RFTN2, RGN, RGS1, RGS10, RGS2, RGS22, RGS7BP, RHBDD1, RHBDD2,
RHBDL2, RHOB, RHOU, RNASE1, RNASE4, RNASE6, RNF122, RNF125, RNF130, RNF213, ROPN1L, RPL13A, RPL14, RPL23, RPL27A, RPL7, RPS3, RPSA, RPSA2, RRBP1, RSPH1, RSPH14, RSPH4A, RSPH9, RTKN,
S100A10, S100B, S1PR3, S1PR5, SALL4, SAP30L, SAR1A, SAXO1, SBDS, SCARB2, SCD, SCG3, SCGB3A1, SCN11A, SCN1B, SCRG1, SCTR, SDHAF3, SDHC, SDR16C5, SDR39U1, SDS, SEC11A, SEC11C, SELENBP1,
SELENOP, SELENOS, SEMA3B, SEMA3C, SEMA4D, SEMA5A, SEMA6A, SERINC5, SERPINA3, SERPINE1, SERPINH1, SERTAD2, SFR1, SFRP1, SFRP2, SFTPD, SFXN4, SGK1, SGK2, SGK3, SGMS2, SGO1, SH3BP4, SH3D19, SH3TC2,
SHC4, SHROOM4, SIRT2, SKIC8, SLAIN1, SLC11A1, SLC12A2, SLC13A4, SLC14A1, SLC16A11, SLC16A5, SLC16A6, SLC16A9, SLC19A2, SLC22A15, SLC24A1, SLC25A10, SLC25A13, SLC25A32, SLC25A35, SLC25A5, SLC26A2, SLC26A3, SLC31A2, SLC35B2,
SLC35B3, SLC35D2, SLC39A7, SLC39A8, SLC40A1, SLC44A1, SLC44A2, SLC45A3, SLC47A1, SLC47A2, SLC48A1, SLC49A4, SLC4A4, SLC4A5, SLC4A7, SLC5A11, SLC5A4, SLC5A9, SLC66A3, SLC71A2, SLC7A11, SLC9B1, SLCO1A2, SLCO1C1, SLCO2B1,
SLITRK2, SLPI, SMARCA5, SMC3, SMIM24, SMN1, SMN2, SMOC1, SNAI2, SNORC, SNRNP35, SNRPB, SNRPE, SNX22, SNX31, SORT1, SOX10, SOX4, SOX8, SPAG16, SPAG17, SPAG6, SPAG8, SPARC, SPATA17,
SPATA18, SPATA21, SPATA22, SPATS1, SPCS2, SPNS3, SPOPL, SPTLC2, SPTLC3, SPTSSB, SPX, SRD5A3, SREK1, SRGN, SRP9, SRPK2, SRPX, SRSF11, SRSF3, SRSF5, SRSF6, SSPN, SSR3, SST, ST18,
ST6GALNAC2, STAMBP, STARD3NL, STAT3, STAT5A, STEAP4, STK32A, STK33, STK38, STMN1, STOML3, STT3A, STX7, STXBP3, STXBP6, SUCLA2, SUCLG2, SULF1, SUMF2, SVEP1, SYAP1, SYN3, SYNE3, SYNJ2, SYPL1,
SYT15, SYT15B, TAC1, TAF1, TAF1L, TAF9, TAGLN, TARBP1, TARS3, TAS2R14, TAS2R19, TAS2R20, TAS2R30, TAS2R31, TAS2R33, TAS2R36, TAS2R42, TAS2R43, TAS2R45, TAS2R46, TAS2R50, TASOR, TAX1BP3, TBC1D2, TBC1D8,
TBCCD1, TBX15, TCEA1, TCEAL5, TCEAL7, TCN2, TCP11L2, TCTN1, TCTN3, TDRD9, TEKT1, TEKT3, TENT2, TENT5C, TF, TFEB, TGFA, TGFBI, THBS1, THEMIS2, THNSL2, TIMM21, TIMP1, TIPARP, TJAP1,
TJP2, TKT, TLN1, TM2D1, TM4SF1, TM6SF1, TM7SF2, TMA16, TMBIM1, TMBIM4, TMC6, TMC7, TMCC3, TMED10, TMED4, TMEFF1, TMEM116, TMEM123, TMEM125, TMEM139, TMEM140, TMEM144, TMEM14B, TMEM14C, TMEM14DP,
TMEM14EP, TMEM165, TMEM17, TMEM170A, TMEM222, TMEM231, TMEM25, TMEM263, TMEM35A, TMEM38B, TMEM63A, TMEM64, TMEM67, TMEM79, TMEM98, TMPRSS12, TMTC2, TMTC4, TMX2, TNC, TNFAIP3, TNFSF10, TNN, TOB1, TOB2,
TOE1, TP53INP1, TP53TG5, TP63, TPM1, TPPP3, TPRN, TRAF1, TREX1, TRIM59, TRIP12, TRMT10A, TRMT13, TRMT5, TRPM6, TRPM8, TRPV6, TRUB1, TSC22D3, TSEN15, TSN, TSNAX, TSPAN15, TSPAN8, TSR1,
TST, TTC29, TTC32, TTF2, TTLL7, TTR, TTYH2, TULP3, TXNDC9, TXNIP, TXNL1, TYMS, TYSND1, UBA6, UBA7, UBXN8, UCP2, UEVLD, UFL1, UGT8, UNG, UPK2, UQCRB, UQCRC2, UQCRH,
UQCRHL, USH1C, USO1, USP12, USP36, USP54, USPL1, VAMP1, VAMP3, VAMP8, VANGL2, VCAM1, VCAN, VCP, VEZF1, VGF, VIM, VPS26A, VRK2, VTI1B, VWF, VXN, WASHC4, WDR1, WDR20,
WDR35, WDR49, WEE1, WIPF1, WLS, WNT4, WSB1, YEATS4, YES1, YIF1A, YWHAZ, ZBBX, ZBTB5, ZC3H6, ZC3HAV1L, ZCCHC12, ZCCHC18, ZCWPW1, ZDHHC11, ZDHHC11B, ZDHHC9, ZFAND5, ZFHX4, ZFP1, ZFP36,
ZFP36L1, ZFP69, ZFYVE16, ZFYVE21, ZMYND10, ZMYND12, ZMYND15, ZNF124, ZNF136, ZNF185, ZNF267, ZNF397, ZNF451, ZNF474, ZNF488, ZNF518A, ZNF536, ZNF608, ZNF623, ZNF670, ZNF711, ZNF830, ZNF878
